# uveoparotid fever

Organism: Rattus norvegicus
Source: Rat Genome Database disease ontology annotations
Evidence codes: ISO sequence orthology

A sarcoidosis that is characterized by unilateral facial nerve palsy, parotid gland enlargement, anterior uveitis, and low grade fever, and develops_from a type IV hypersensitivity reaction with noncaseating granulomatous infiltration of especially the parotid glands which compresses the facial nerve.

Genes annotated directly (1):
- RT1-Db1 (RT1 class II, locus Db1): susceptibility, ISO PMID:21565911

Identifier: DOID:13404
Synonyms: Heerfordt's syndrome; Heerfordt syndrome; uveoparotid fevers; uveoparotitis
Parent terms: is a sarcoidosis
